Organism: Escherichia coli K-12
Source: Gene Ontology annotations
Aspect: biological process
Evidence codes: IEA electronic annotation

Genes annotated directly (2):
- aspC (aspartate aminotransferase): involved in, IEA
- tyrB (tyrosine aminotransferase): involved in, IEA

GO term: obsolete L-amino acid biosynthetic process
OBSOLETE. The chemical reactions and pathways resulting in the formation of L-amino acids, the L-enantiomers of amino acids.
Identifier: GO:0170034
Synonyms: L-amino acid anabolism; L-amino acid biosynthesis; L-amino acid formation; L-amino acid synthesis
